# GOBP_PHOSPHATIDYLINOSITOL_PHOSPHATE_BIOSYNTHETIC_PROCESS

Organism: Homo sapiens
Source: MSigDB 2026.2.Hs, GO biological process

phosphatidylinositol phosphate biosynthetic process

Members (58):
- ATG14 (autophagy related 14)
- ATM (ATM serine/threonine kinase)
- BECN1 (beclin 1)
- DGKH (diacylglycerol kinase eta)
- EFR3A (EFR3 homolog A)
- EFR3B (EFR3 homolog B)
- FIG4 (FIG4 phosphoinositide 5-phosphatase)
- HYCC1 (hyccin PI4KA lipid kinase complex subunit 1)
- HYCC2 (hyccin PI4KA lipid kinase complex subunit 2)
- IMPA1 (inositol monophosphatase 1)
- IMPA2 (inositol monophosphatase 2)
- INPP4A (inositol polyphosphate-4-phosphatase type I A)
- INPP4B (inositol polyphosphate-4-phosphatase type II B)
- INPP5E (inositol polyphosphate-5-phosphatase E)
- IP6K1 (inositol hexakisphosphate kinase 1)
- IP6K2 (inositol hexakisphosphate kinase 2)
- IP6K3 (inositol hexakisphosphate kinase 3)
- ITPKA (inositol-trisphosphate 3-kinase A)
- ITPKB (inositol-trisphosphate 3-kinase B)
- ITPKC (inositol-trisphosphate 3-kinase C)
- OCRL (OCRL inositol polyphosphate-5-phosphatase)
- PI4K2A (phosphatidylinositol 4-kinase type 2 alpha)
- PI4K2B (phosphatidylinositol 4-kinase type 2 beta)
- PI4KA (phosphatidylinositol 4-kinase alpha)
- PI4KAP2 (phosphatidylinositol 4-kinase alpha pseudogene 2)
- PI4KB (phosphatidylinositol 4-kinase beta)
- PIK3C2A (phosphatidylinositol-4-phosphate 3-kinase catalytic subunit type 2 alpha)
- PIK3C2B (phosphatidylinositol-4-phosphate 3-kinase catalytic subunit type 2 beta)
- PIK3C2G (phosphatidylinositol-4-phosphate 3-kinase catalytic subunit type 2 gamma)
- PIK3C3 (phosphatidylinositol 3-kinase catalytic subunit type 3)
- PIK3CA (phosphatidylinositol-4,5-bisphosphate 3-kinase catalytic subunit alpha)
- PIK3CB (phosphatidylinositol-4,5-bisphosphate 3-kinase catalytic subunit beta)
- PIK3CD (phosphatidylinositol-4,5-bisphosphate 3-kinase catalytic subunit delta)
- PIK3CG (phosphatidylinositol-4,5-bisphosphate 3-kinase catalytic subunit gamma)
- PIK3R1 (phosphoinositide-3-kinase regulatory subunit 1)
- PIK3R3 (phosphoinositide-3-kinase regulatory subunit 3)
- PIK3R4 (phosphoinositide-3-kinase regulatory subunit 4)
- PIKFYVE (phosphoinositide kinase, FYVE-type zinc finger containing)
- PIP4K2A (phosphatidylinositol-5-phosphate 4-kinase type 2 alpha)
- PIP4K2B (phosphatidylinositol-5-phosphate 4-kinase type 2 beta)
- PIP4K2C (phosphatidylinositol-5-phosphate 4-kinase type 2 gamma)
- PIP5K1A (phosphatidylinositol-4-phosphate 5-kinase type 1 alpha)
- PIP5K1B (phosphatidylinositol-4-phosphate 5-kinase type 1 beta)
- PIP5K1C (phosphatidylinositol-4-phosphate 5-kinase type 1 gamma)
- PIP5KL1 (phosphatidylinositol-4-phosphate 5-kinase like 1)
- PIPSL (PIP5K1A and PSMD4 like (pseudogene))
- PITPNC1 (phosphatidylinositol transfer protein cytoplasmic 1)
- PITPNM1 (phosphatidylinositol transfer protein membrane associated 1)
- PITPNM2 (phosphatidylinositol transfer protein membrane associated 2)
- PLCH2 (phospholipase C eta 2)
- PTPRQ (protein tyrosine phosphatase receptor type Q)
- SMG1 (SMG1 nonsense mediated mRNA decay associated PI3K related kinase)
- SYNJ1 (synaptojanin 1)
- SYNJ2 (synaptojanin 2)
- TMEM150A (transmembrane protein 150A)
- TTC7A (tetratricopeptide repeat domain 7A)
- TTC7B (tetratricopeptide repeat domain 7B)
- UVRAG (UV radiation resistance associated)

Exact source: GO:0046854
